Organism: Homo sapiens
Source: Human Phenotype Ontology gene annotations

Genes with this phenotype in their diseases (1):
- GATM (glycine amidinotransferase): L-Arginine:glycine amidinotransferase deficiency (ORPHA:35704, very frequent); AGAT deficiency (OMIM:612718, 1/1)

Phenotype: Reduced tissue arginine:glycine amidinotransferase activity
Activity of L-arginine:glycine amidinotransferase (GATM; EC 2.1.4.1) in the tissues below the lower limit of normal. GATM activity can be measured in multiple tissues including leukocytes and cultured fibroblasts.
Identifier: HP:6000572
Parent terms: is a Abnormal tissue enzyme concentration or activity
